Set: Hypotonia
Species: Homo sapiens
Database: Harmonizome dataset ClinVar Gene-Phenotype Associations 2025
Link: https://www.ncbi.nlm.nih.gov/medgen/C0026827
Set type: phenotype
Association: gene-phenotype associations by crowd-sourced curation
Measurement: genetic association by literature curation

Genes (17):
CACNA1C, NALCN, ANKLE2, ARF3, UNC80, AHDC1, TBCK, SMARCA5, MRPS22, CEP290, EXOSC3, FKBP14, ALG13, USP7, EBF3, CTBP1, GNB1
